Organism: Mus musculus
Source: Gene Ontology annotations
Aspect: molecular function
Evidence codes: IBA biological aspect of ancestor; IDA direct assay; IEA electronic annotation; ISO sequence orthology; ISS sequence or structural similarity

Genes annotated directly (18):
- Acads (acyl-Coenzyme A dehydrogenase, short chain): enables, ISO
- Agps (alkylglycerone phosphate synthase): enables, IEA; ISS
- Aifm1 (apoptosis-inducing factor, mitochondrion-associated 1): enables, IDA PMID:21467298; IBA; ISO
- Cry2 (cryptochrome circadian regulator 2): enables, IDA PMID:23503662; IBA
- Cyb5r3 (cytochrome b5 reductase 3): enables, ISS; IBA; ISO; IEA
- Dao (D-amino acid oxidase): enables, IDA PMID:20603179; IEA; ISO
- Ddo (D-aspartate oxidase): enables, IDA PMID:18235994; IDA PMID:20603179; IDA PMID:32553892; IEA; 1 more
- Dpyd (dihydropyrimidine dehydrogenase): enables, ISO
- Duox1 (dual oxidase 1): enables, IDA PMID:32929281; IEA; ISO
- Kmo (kynurenine 3-monooxygenase): enables, IEA; ISS; ISO
- Mical1 (microtubule associated monooxygenase, calponin and LIM domain containing 1): enables, IDA PMID:26935886; IEA; ISS; ISO
- Mical2 (microtubule associated monooxygenase, calponin and LIM domain containing 2): enables, IEA; ISS
- Mical3 (microtubule associated monooxygenase, calponin and LIM domain containing 3): enables, IEA; ISS
- Mmachc (methylmalonic aciduria cblC type, with homocystinuria): enables, ISS; IBA; IEA; ISO
- Mtrr (5-methyltetrahydrofolate-homocysteine methyltransferase reductase): enables, ISO
- Prodh (proline dehydrogenase): enables, ISS; IBA; ISO
- Qsox1 (quiescin Q6 sulfhydryl oxidase 1): enables, ISO; IEA
- Steap3 (STEAP family member 3): enables, ISS; ISO

Genes annotated directly: enables, IEA; ISO (5):
Pcyox1, Ndor1, Nqo2, Steap4, Acox1

Genes annotated directly: enables, IEA (15):
Acox2, Ero1b, Coq6, Dhcr24, Xdh, Aox2, Ldhd, Aox3, Ero1a, Acoxl, Aox1, Aox4, Gulo, D2hgdh, Acox3

Genes annotated directly: enables, IBA (6):
Mthfr, Sqor, Cyb5r2, Prodh2, Cry1, Cyb5r1

Genes annotated directly: enables, ISS; IEA; ISO (4):
- Kdm1b (lysine (K)-specific demethylase 1B)
- Txnrd1 (thioredoxin reductase 1)
- Sqle (squalene epoxidase)
- Cybb (cytochrome b-245, beta polypeptide)

GO term: FAD binding
Binding to the oxidized form, FAD, of flavin-adenine dinucleotide, the coenzyme or the prosthetic group of various flavoprotein oxidoreductase enzymes.
Identifier: GO:0071949
Synonyms: oxidized flavin adenine dinucleotide binding; oxidized flavine-adenine dinucleotide binding
Parent terms: is a flavin adenine dinucleotide binding
